# Abnormality Of Vision

Organism: Homo sapiens
Source: Harmonizome dataset DisGeNET Gene-Disease Associations
Set type: disease
Association: gene-disease associations curated from genetic association studies
Measurement: genetic association by data aggregation from genome-wide association and other genetic association studies

Abnormality of eyesight (visual perception). (Human Phenotype Ontology, HP_0000504)

Genes (127):
- CYP27A1 (cytochrome P450 family 27 subfamily A member 1)
- BUB1 (BUB1 mitotic checkpoint serine/threonine kinase)
- PYCR1 (pyrroline-5-carboxylate reductase 1)
- ARID1B (AT-rich interaction domain 1B)
- STOX1 (storkhead box 1)
- AP3B2 (adaptor related protein complex 3 subunit beta 2)
- RS1 (retinoschisin 1)
- HGD (homogentisate 1,2-dioxygenase)
- TOMM40 (translocase of outer mitochondrial membrane 40)
- TXNL4A (thioredoxin like 4A)
- PAX6 (paired box 6)
- YWHAG (tyrosine 3-monooxygenase/tryptophan 5-monooxygenase activation protein gamma)
- EEF1A2 (eukaryotic translation elongation factor 1 alpha 2)
- DNM1 (dynamin 1)
- ARV1 (ARV1 fatty acid homeostasis modulator)
- DPM1 (dolichyl-phosphate mannosyltransferase subunit 1, catalytic)
- KCNB1 (potassium voltage-gated channel subfamily B member 1)
- EDN3 (endothelin 3)
- HRAS (HRas proto-oncogene, GTPase)
- CNKSR2 (connector enhancer of kinase suppressor of Ras 2)
- CHD7 (chromodomain helicase DNA binding protein 7)
- KCNA2 (potassium voltage-gated channel subfamily A member 2)
- SCN3A (sodium voltage-gated channel alpha subunit 3)
- NRAS (NRAS proto-oncogene, GTPase)
- SHH (sonic hedgehog signaling molecule)
- CDH1 (cadherin 1)
- MPDU1 (mannose-P-dolichol utilization defect 1)
- WDR81 (WD repeat domain 81)
- HCRT (hypocretin neuropeptide precursor)
- TUBB2B (tubulin beta 2B class IIb)
- VPS13A (vacuolar protein sorting 13 homolog A)
- SEMA3E (semaphorin 3E)
- SORL1 (sortilin related receptor 1)
- CACNA1B (calcium voltage-gated channel subunit alpha1 B)
- KCNQ2 (potassium voltage-gated channel subfamily Q member 2)
- PRRT2 (proline rich transmembrane protein 2)
- TNFSF4 (TNF superfamily member 4)
- KAT8 (lysine acetyltransferase 8)
- HLA-DRB1 (major histocompatibility complex, class II, DR beta 1)
- SOX10 (SRY-box transcription factor 10)
- CYFIP2 (cytoplasmic FMR1 interacting protein 2)
- CLTC (clathrin heavy chain)
- PARS2 (prolyl-tRNA synthetase 2, mitochondrial)
- ALG11 (ALG11 alpha-1,2-mannosyltransferase)
- UGP2 (UDP-glucose pyrophosphorylase 2)
- IL17RC (interleukin 17 receptor C)
- PSEN1 (presenilin 1)
- CTSH (cathepsin H)
- PAX3 (paired box 3)
- NF1 (neurofibromin 1)
- NUS1 (NUS1 dehydrodolichyl diphosphate synthase subunit)
- KRAS (KRas proto-oncogene, GTPase)
- ASAH1 (N-acylsphingosine amidohydrolase 1)
- ATP6V1A (ATPase H+ transporting V1 subunit A)
- RPE65 (retinoid isomerohydrolase RPE65)
- PSEN2 (presenilin 2)
- KCNQ3 (potassium voltage-gated channel subfamily Q member 3)
- SZT2 (SZT2 subunit of KICSTOR complex)
- CA8 (carbonic anhydrase 8 (inactive))
- GRIN2D (glutamate ionotropic receptor NMDA type subunit 2D)
- MAP2K1 (mitogen-activated protein kinase kinase 1)
- HCN1 (hyperpolarization activated cyclic nucleotide gated potassium channel 1)
- TREM2 (triggering receptor expressed on myeloid cells 2)
- AARS1 (alanyl-tRNA synthetase 1)
- HLA-DQB1 (major histocompatibility complex, class II, DQ beta 1)
- CTNND1 (catenin delta 1)
- EDNRB (endothelin receptor type B)
- KCTD7 (potassium channel tetramerization domain containing 7)
- CACNA1A (calcium voltage-gated channel subunit alpha1 A)
- NECAP1 (NECAP endocytosis associated 1)
- PPP3CA (protein phosphatase 3 catalytic subunit alpha)
- CLEC7A (C-type lectin domain containing 7A)
- SYNGAP1 (synaptic Ras GTPase activating protein 1)
- CDK8 (cyclin dependent kinase 8)
- PIGB (phosphatidylinositol glycan anchor biosynthesis class B)
- SALL1 (spalt like transcription factor 1)
- TRAK1 (trafficking kinesin protein 1)
- FGF12 (fibroblast growth factor 12)
- MEN1 (menin 1)
- ABCA7 (ATP binding cassette subfamily A member 7)
- IL17RA (interleukin 17 receptor A)
- VLDLR (very low density lipoprotein receptor)
- PRR12 (proline rich 12)
- ATP8A2 (ATPase phospholipid transporting 8A2)
- DPYD (dihydropyrimidine dehydrogenase)
- BUB3 (BUB3 mitotic checkpoint protein)
- MOG (myelin oligodendrocyte glycoprotein)
- SCN2A (sodium voltage-gated channel alpha subunit 2)
- TRIP13 (thyroid hormone receptor interactor 13)
- STXBP1 (syntaxin binding protein 1)
- IL17F (interleukin 17F)
- FCSK (fucose kinase)
- UBA5 (ubiquitin like modifier activating enzyme 5)
- TRAF3IP2 (TRAF3 interacting protein 2)
- MITF (melanocyte inducing transcription factor)
- APP (amyloid beta precursor protein)
- CDH3 (cadherin 3)
- ACTL6B (actin like 6B)
- GABRG2 (gamma-aminobutyric acid type A receptor subunit gamma2)
- DHDDS (dehydrodolichyl diphosphate synthase subunit)
- FLT1 (fms related receptor tyrosine kinase 1)
- PCARE (photoreceptor cilium actin regulator)
- NTRK2 (neurotrophic receptor tyrosine kinase 2)
- PLG (plasminogen)
- GORAB (golgin, RAB6 interacting)
- GABRB2 (gamma-aminobutyric acid type A receptor subunit beta2)
- POLR1A (RNA polymerase I subunit A)
- CORIN (corin, serine peptidase)
- WWOX (WW domain containing oxidoreductase)
- ZNF365 (zinc finger protein 365)
- FOXE3 (forkhead box E3)
- BUB1B (BUB1 mitotic checkpoint serine/threonine kinase B)
- LIFR (LIF receptor subunit alpha)
- GNAS (GNAS complex locus)
- CEP57 (centrosomal protein 57)
- ALG3 (ALG3 alpha-1,3- mannosyltransferase)
- SLC1A2 (solute carrier family 1 member 2)
- DACT1 (dishevelled binding antagonist of beta catenin 1)
- SLC25A24 (solute carrier family 25 member 24)
- MAP2K2 (mitogen-activated protein kinase kinase 2)
- SCN8A (sodium voltage-gated channel alpha subunit 8)
- BRAF (B-Raf proto-oncogene, serine/threonine kinase)
- P2RY11 (purinergic receptor P2Y11)
- FGFR2 (fibroblast growth factor receptor 2)
- SYNJ1 (synaptojanin 1)
- SNAP29 (synaptosome associated protein 29)
- SLC13A5 (solute carrier family 13 member 5)

Link: https://www.disgenet.org/browser/0/1/0/C4025846
